ATPase regulator activity
Dictyostelium discoideum, Gene Ontology annotations

Binds to and modulates the activity of an ATP hydrolysis activity.

Identifier: GO:0060590
Synonyms: ATP hydrolysis regulator activity
Parent terms: is a nucleoside-triphosphatase regulator activity
Child terms with annotated genes: adenyl-nucleotide exchange factor activity (5)
Aspect: molecular function
Evidence codes: IDA direct assay

Genes annotated directly (1):
- mlcR (Regulatory myosin light chain): enables, IDA (regulates calcium-dependent ATPase activity) PMID:4278009

Further genes annotated to more specific terms (5):
- DDB_G0273093 (heat shock protein 70 family member)
- DDB_G0273813 (heat shock protein 70 family member)
- DDB_G0284643 (hypothetical protein)
- grpE (molecular chaperone)
- hspH (heat shock protein Hsp70 family protein)
